Organism: Mus musculus
Source: Mouse Genome Informatics, Mammalian Phenotype annotations of single-gene genotypes

Genes whose perturbation gives this phenotype (1):
- Mta2 (metastasis-associated gene family, member 2): Mta2<tm1.1Yzha>/Mta2<tm1.1Yzha> PMID:18353770

Phenotype: panniculitis
inflammation of the subcutaneous adipose tissue
Identifier: MP:0011164
Synonyms: hypodermal fat layer inflammation; panniculus adiposus inflammation; subcutaneous adipose tissue inflammation
Parent terms: is a abnormal skin adnexa physiology; is a adipose tissue inflammation
